# catecholaminergic polymorphic ventricular tachycardia 3

Organism: Rattus norvegicus
Source: Alliance of Genome Resources disease annotations
Evidence codes: IEA electronic annotation

A catecholaminergic polymorphic ventricular tachycardia that is characterized by early onset mortality and has material basis in variation in the chromosomal region 7p22-p14.

Associated genes (1):
- Tecrl (trans-2,3-enoyl-CoA reductase-like): implicated via orthology, IEA based on TECRL (Hsa)

Identifier: DOID:0060677
Synonyms: CPVT3; CVPT3; TECRL-RELATED CONDITION; TECRL-RELATED DISORDERS
Parent terms: is a catecholaminergic polymorphic ventricular tachycardia
